Organism: Macaca mulatta
Source: Gene Ontology annotations
Aspect: biological process
Evidence codes: IBA biological aspect of ancestor

Genes annotated directly (3):
- CDC25A (cell division cycle 25A): involved in, IBA
- CDC25B (cell division cycle 25B): involved in, IBA
- CDC25C (cell division cycle 25C): involved in, IBA

GO term: positive regulation of G2/MI transition of meiotic cell cycle
Any signaling pathway that activates or increases the activity of a cell cycle cyclin-dependent protein kinase to modulate the switch from G2 phase to MI phase of the meiotic cell cycle.
Identifier: GO:0110032
Parent terms: is a regulation of G2/MI transition of meiotic cell cycle; is a positive regulation of meiotic cell cycle phase transition; is a positive regulation of cell cycle G2/M phase transition
Regulates: positively regulates G2/MI transition of meiotic cell cycle
